Organism: Homo sapiens
Source: Enrichr library Enrichr Users Contributed Lists 2020
Set type: gene lists contributed by users
Resource: https://maayanlab.cloud/Enrichr

Genes (493):
MYBPH, LAMC2, SERPINB4, SCGB2A1, SULT1C3, BMP3, SDCBP2, UGT2B4, FUT9, TFF1, CGB3, FAT2, GFAP, HOXA10, PSG7, HSD3B2, L1CAM, UCN2, SLCO1B3, OPRK1, ADH7, EPS8L3, ANXA8, MUC5B, SLCO1B1,
LGALS7B, GOLT1A, KLK5, GPRC6A, S100A7A, GLB1L3, PLA2G12B, DLL3, DEFB1, KRT6B, CALY, PRSS50, LPCAT1, DSG3, KRT16, KLK7, PRSS3, RGS17, GSTM1, SLC16A1, TRIM29, RTL1, KNG1, UGT1A1, CACNG2,
KRT77, CELF3, KRTDAP, SFTPA1, COL4A5, MAGEA8, S100A8, UGT2B15, DRGX, COL7A1, ALPP, SERPINB2, FRG2C, UGT1A8, SERPINB11, PRLHR, UGT2A3, CRYM, SLC39A2, SPMIP8, FGFBP1, ARTN, LDHC, STRA8, HOXA11,
TSPAN1, GGTLC1, PDCL2, FST, CHST9, REG4, SNX31, ZNF486, LBP, GOLGA7B, TNNC2, PITX1, CYP2F1, DMRTC1, TMEM45A, FRG2, PRSS2, VSX2, LONRF2, LY6G6C, ANXA13, SERPINA3, ENPP3, IL1A, PGC,
SLURP1, CEACAM7, SYT13, GJB4, SYCP1, TP63, FAM131C, CEACAM6, ANK1, CYP2F2P, SLCO4C1, RHOV, ANXA10, SCGB2A2, KCNQ3, TMEM40, VGLL1, DEFB103B, KDM5D, FXYD3, SPRR2F, SPRR2G, UTY, CGB7, NPSR1,
LGALS9C, RTBDN, ITGB4, TOX3, CKMT1B, CGB5, GSTM5, KRT6C, CYP2C19, SCN4A, UMODL1, CGB1, TNS4, KRT5, UPK1B, IRX5, HS3ST5, PLG, LGALS7, RLN3, LRRC66, AKR1B15, PRSS1, SLCO1B7, CYP2W1,
ARHGEF4, RAET1L, LCE3E, PSG4, SULT1C4, GHRHR, SFTPA2, AKAP12, RTN4RL2, PHGR1, PCP4L1, SPRR2A, MAGEA9, EN1, UGT2B28, RAET1G, AADACL2, PIGR, KHDRBS2, CALML3, CYP4F12, BRDT, SLC9A4, KRT83, LHB,
BNC1, FMO5, AKR1B10, CALML5, HPCAL4, SH2D5, LRRN4, MUC17, CXCL17, MAGEA4, OLFM4, SLC29A4, SERPINB5, SFTA2, AKR1C3, IGFBPL1, TMEM139, PDX1, PSORS1C2, ARK2C, GGTLC2, CIDEC, SPRR1A, SLC16A9, SERPINB7,
PADI3, MYT1, DCAF12L1, CEACAM5, S100A7P3, UGT2B7, PLEKHH1, KRT6A, SLC13A5, KISS1R, MAGEA9B, MAGEA3, GJB3, SYT8, SLC9A2, MYOZ1, SLC34A2, KLK8, UGT1A9, GLRA2, KRT17, PAX7, DSC3, TMPRSS11F, SACK1F,
PIP5KL1, GABRA5, ALOX15B, CDHR2, AMTN, TMEM229A, PKP1, SLC38A8, ZNF722, CDHR5, TMPRSS11D, KLK6, NGFR, CSH1, OPTC, POU3F2, PADI1, LAMA3, PPP2R2C, KYNU, OR14L1, DPP4, CKMT1A, CPLX2, GAL,
EDAR, CGB2, ST3GAL5, AFP, PSCA, FOXE1, PPP1R14D, LCT, PRKX, NRK, CA9, S100A2, NUP210L, KRT13, ALPG, MYOM3, ZNF488, XKRX, RPTN, TRIML1, PRLR, SACK1B, HSD17B2, KRT23, WNT7A,
SLC7A10, TRIM72, TMEM63C, GGT1, HSD3B1, LCE3B, SERPINE1, POPDC3, SERPINB13, CPS1, S100A7, CALB2, KLK10, SPRR2D, COX6B2, CYP4F3, CYP4F11, ZG16B, PCSK9, VSNL1, UBTFL1, UGT1A10, CLCA4, COL17A1, LYPD3,
PSG1, MAGEA6, NELL1, CSH2, UGT2B17, CPA4, GGT3P, TRIM7, CREG2, MUC6, MAGEA10, LYPD2, CSHL1, UPK3A, SLC1A7, TRDN, PRR15, AKR1C2, UGT1A7, SLCO1A2, HABP2, ABCA3, MIA, SPRR2B, SH3TC2,
OR14A16, KCP, WDR72, RP1L1, CNGA3, SPTB, NAPSA, ZNF735, ALDH3A1, MBIP, UBTFL6, GDA, GCKR, GGT2P, NR1H4, SLC6A3, FGF9, CLDN1, GH1, HS6ST2, CYP4F2, CLDN17, CGB8, GABRB2, SERPINA5,
CRCT1, KRT74, GABRP, KRT33A, SPRR4, HMGA2, FRG2B, B3GALT5, IRX4, KRT75, CA12, HES2, UGT1A6, EPHB6, SLC6A15, HNF4A, ABCC2, MUC2, LCE3A, HOXD1, TMPRSS11A, SPRR3, SFTPB, FEZF1, LCE3C,
SPRR1B, UGT2B10, KRT14, NEUROG1, DMRTC1B, MYBPHL, FOSL1, CACNA2D2, CEACAM1, SLC2A1, CGA, SH3GL3, FAM184A, ADAM23, IL20RB, HOXA13, STK32A, COL4A6, PPP1R3A, ALPI, SPRR2E, LGALS9, GDPD2, GH2, MAGEA11,
RAET1E, DBX1, MUC16, PLCD3, CNTNAP2, BMP10, PPP1R1B, SBK1, SLC15A1, AKR1C1, GPX2, B3GAT1, PKP2, FZD10, ESYT3, FER1L6, LMO3, NTSR1, CYP2C9, ZNF506, PRSS3P2, MUC21, TAC4, APOH, ITGA6,
TMPRSS2, HR, UGT2B11, DUOX2, ADH4, CHGB, CHIA, GGTLC3, TMPRSS3, PSG8, PSG3, SPINK2, IL11, GPR151, ZNF679, TMEM171, GPR87, HOPX, GJB5, LGALS9B, CLCA2, SACK1C, PRKY, CYP3A5, IFITM5,
DCAF12L2, MMP10, NCCRP1, GPR12, PTHLH, MYBPC1, CLDN3, DIRAS1, SLC14A2, CCNA1, LY6D, KIRREL2, CSF2, JAG1, SOX15, DQX1, AKR1C4, PITX2, DEFB103A, PON1, KRT81, LIPM, CALCA, PCP4, FAM178B,
NOS1, LCE3D, SCNN1B, ABCA4, CDH15, RHCG, CYP2C18, PSG9, PSG6, GFRA3, ASCL1, KCNG1, SERPINB3, NOBOX, CDKL2, PRSS33, USH1C, ANXA8L1

Gene list: Lung Adenocarcinoma DEG Pathway Associations
